microRNA set: NONHSAG054213
Species: Homo sapiens
Database: miEAA, NPInter mature

microRNAs (6):
- hsa-miR-93-3p
- hsa-miR-519d-3p
- hsa-miR-106a-3p
- hsa-miR-526b-3p
- hsa-miR-20b-3p
- hsa-miR-106b-3p
